# Nitisinone

Organism: Homo sapiens
Source: DSigDB
Evidence: text mining of abstracts

Genes named with it (1):
- HGD (homogentisate 1,2-dioxygenase): PMID 21748407, 21744089, 23511227, 21813063, 19765774, 21163157
